# alpha DNA polymerase:primase complex

Organism: Sus scrofa
Source: Gene Ontology annotations
Aspect: cellular component
Evidence codes: IBA biological aspect of ancestor; IEA electronic annotation

A complex of four polypeptides, comprising large and small DNA polymerase alpha subunits and two primase subunits, which are capable of catalyzing the synthesis of an RNA primer on the lagging strand of replicating DNA and the subsequent synthesis of a small stretch of DNA. The smaller of the two primase subunits alone can catalyze oligoribonucleotide synthesis.

Genes annotated directly (1):
- TWNK (twinkle mtDNA helicase): part of, IEA

Genes annotated directly: part of, IBA; IEA (4):
POLA1, POLA2, PRIM1, PRIM2

Identifier: GO:0005658
Synonyms: DNA polymerase alpha:primase complex; heterotetrameric polymerase alpha holoenzyme
Parent terms: is a DNA polymerase complex; is a nuclear DNA-directed RNA polymerase complex; part of nuclear replisome
